pathway enrichment celiac
Homo sapiens, Enrichr library Enrichr Users Contributed Lists 2020

Set type: gene lists contributed by users
Resource: https://maayanlab.cloud/Enrichr

Genes (1009):
FABP5P3, SLC26A2, ZNF419, TEF, KRTAP10-6, MICALL2, SWT1, RIDA, TRAPPC2, GBP1, PIAS2, MT1X, NLRP9, TSPAN12, GGT1, CARD14, CTSG, BCL7C, RPP25L, ZNF670, PPP6R1, THRA, POLR2J3, KCNK4, ERF,
IGSF6, FKBP1B, NAB2, ZNF488, RBPMS2, UGT2B15, CSDE1, CDK10, SH2B1, LAMB3, TERF1, GPR142, FAM107A, AOC3, TPRKB, PCOLCE, MS4A4A, P2RX1, CLCN2, NOXO1, ZNF821, MCF2L, HINT3, MYADM, ZFYVE1,
FLNC, MOSPD1, MICALL1, NUCKS1, HAPLN1, ZNF830, PAK5, SPINK4, MVB12B, CNN1, GNB4, LIN7C, POLM, GNRH1, EFHD1, ANK3, CIMAP1B, TINAGL1, EIF3C, AK4, RAI1, ATMIN, CYP2C9, NAT14, ADI1,
SERINC3, SNHG11, PDCD10, MSL2, FAIM, HIVEP2, UGT1A3, NDUFC2-KCTD14, BBIP1, LUM, PNPLA8, LST1, GGT2P, ENPP7, CLDN5, UGT2B7, TLCD1, TNFSF12-TNFSF13, DLC1, RAMP2, PPIG, PPP2R3A, BCL6B, GPRC5C, CBLN3,
EPS8L3, SSBP3, TMEM106A, LCK, CCR5, ALDH5A1, SYT7, WASHC1, STOML1, OMA1, MYZAP, VANGL2, TUBGCP6, ADGRG4, CIC, CCZ1B, LTA, ANO9, MLXIPL, PTMS, GAS1, PPIB, TRIM9, PHF1, MED26,
DENND2C, DEFB1, KLRG1, GGTLC3, SMLR1, METTL26, FAM86B1, LDLRAP1, USE1, ULK3, TEAD3, HUWE1, HERC4, SERAC1, RAB24, SLC25A52, MYRF, METTL21A, RBFA, TMEM217, MAP3K10, MFF, FAHD2A, PURG, TSEN15,
BDKRB2, WNT5B, MS4A10, IFT122, RAMP3, YBEY, KIZ, RUMY1, FZD7, TGM2, LUC7L2, IL25, CBS, CAV2, BOLA1, DPEP2, OTUD5, TAF1D, NDUFAF7, KDSR, TTC7A, MS4A4E, EMX2OS, TUSC3, REG4,
LMOD3, CYP4F3, LYSMD3, ZNF446, QRICH1, RUMY3, U2AF1L4, FANCC, EEPD1, MZT2B, PCBD2, GCLM, FAM110D, PREX1, CYP2C19, RABGEF1, ZNF580, POLR2J, GABARAPL3, ZDHHC1, PRKD2, HLA-DRB1, FZD4, RPP38, KDM8,
ARHGAP12, UGT2B11, ACTR5, RILP, MT2A, TM4SF4, TLR3, KRTAP10-3, TNFRSF19, APOC2, C7, TNFRSF13B, SLC25A45, TSPYL3, ZNF726, AMY2A, FAM13A, ROGDI, SNX29P2, GUCA2B, KRTAP10-8, COLEC11, VPS37D, PURA, PRR15,
NDUFC2, RBMX2, GPX8, FZD1, MAP3K3, NLGN4X, SYN1, ARHGAP33, KRTAP10-9, AP1AR, ZSWIM8, SOX8, CCNL1, MOB1B, PRELID3B, SLC71A1, SACS, ZBTB44, NOXA1, EMC10, SYP, THBS3, MERTK, LRCH4, SAP30BP,
NPY, GGT3P, MTUS1, MED13L, PPP1CB, VSIG2, EIF4E, COX7A1, FAM86B2, ECSCR, AMY1C, E2F5, PDE8B, ZNF609, VNN1, IGFBP6, PARD6A, JADE2, EVPL, SFRP5, FOXF1, PTK2B, DUSP8, NECAB3, COL16A1,
ACSF2, APOC3, LY86, MAP3K12, FOXP1, NOTCH3, TRIM54, MDK, ROBO1, DICER1, SMPD2, PNPLA7, FAM89A, ENTPD8, FGL2, ENPP6, RGS11, CD302, GIT1, RAPH1, RBBP4, GAST, GSTA3, CALCOCO1, IFI27L1,
RPS28, KRTAP10-4, SNCA, LAMB2, ZNF728, KRTAP10-5, GSTA1, IRF2, FBXO42, SUPT6H, RGN, STMN2, EIF4EBP3, BMF, P3H1, SYMPK, UBALD1, ZNF286B, TMEM80, ZC3H12B, KRTAP10-10, MRPL4, IFI27, PHLPP1, MSTO1,
APLP2, ARHGEF37, TBX21, CASZ1, PI4K2B, JOSD2, CAP2, ABHD4, RGMA, FLT3LG, INPP5J, AGAP3, POMT2, NME2P1, DIP2C, RPL36A, NES, LAP3, DIP2A, ADORA1, RNF214, MEX3D, REG1A, STRIP2, CIB2,
NELFA, URB1, EIF3CL, FUS, PRRC2B, KIAA0513, NLGN4Y, SLC2A12, FCER1A, SLC17A4, BOLA2B, SEMA3C, DLG3, RECK, AMY2B, SLC46A1, ASAH2, DSTYK, DENND5A, CNIH2, SFXN5, ABCA8, LTBP2, TLR1, P3H2,
SDHAF4, MRRF, RPLP1, SPECC1L, HVCN1, ST3GAL2, CBFA2T2, IFI27L2, ICOSLG, GSTA2, SIPA1, MBLAC2, EEF2KMT, CACNA1H, PAIP1, ZNF23, SLC24A1, WNT2B, HSPA13, OR5D18, TSPYL1, RFK, U2AF1, ZNF76, PLA2G4C,
GPANK1, SORL1, PTP4A1, ANKRD27, VWA3A, UBE2J2, ZNF708, ZNF579, SLC5A9, HERPUD2, CALD1, CREB3L4, RABL2A, FARP2, GAMT, RUMY2, ACVR2A, PKN1, SLC9A8, MAPK9, WDR44, ZC3H14, SIGMAR1, ELOVL7, TTI1,
FBXO30, EMB, ARL4A, GSTA5, ZNF595, GCNT1, CASP1, KRTAP10-11, SERPINA10, PMS2, TNC, ADPRHL1, SNX24, LHX6, ABCG2, DEPDC5, CLCN6, CLIC4, PLEKHF2, CYP26B1, BTG3, SLC19A1, RNPC3, SNAPC1, BCAS2,
HIKESHI, LRP5, TMEM25, MME, MEIS1, DDO, UQCC3, PRIM2, FURIN, DUSP11, TEN1, WASH4P, IGF1, SAMD1, TRMT44, MED7, MS4A2, PDK2, RNY1, ZNF2, CBX3, ABTB1, PCSK1N, DBR1, SSTR2,
NKX2-3, SEMA5A, OTOGL, BNIP3L, TDRD1, RAB3IP, HLA-DRB3, MSLN, BCL9L, PCGF2, PACS2, CDHR2, RNF157, ERLIN2, TUBG2, ME3, ZNF90, MRPL57, PTGR2, KCNJ10, SLC11A2, HLA-DRB4, BDH2, KCNK10, FGF18,
TMEM229A, CCDC85B, PLOD2, CDH2, IFT46, MPLKIP, FBLN5, SPPL2B, DLG5, RNF185, ZNF235, MAGEL2, CMTM7, YPEL3, LGALS2, GNG10, MPND, GBP3, ZNF329, UGT1A4, MZB1, GSDMA, NFKB2, SMPDL3A, ASGR1,
MAPDA, DCLRE1C, SLC9A9, GRTP1, TSTD1, AZIN1, NIT1, ING4, SLC4A5, SNHG7, ZNF608, MIIP, PGM5, SYNRG, HMGCS2, SMIM3, HCFC1R1, SP140, CYP2C18, REG1B, VEGFB, PLAC9, CAB39L, CAMSAP2, TAB2,
CACTIN, FEV, HDAC4, TUBD1, DCTN1, HNF1A, IL17RD, MYO1C, MZT2A, PDP1, CDK20, SHBG, WFDC1, RASIP1, MYO18A, DUSP2, SLC10A2, TSNAX, PDGFD, RAD51, ADRB2, ZBTB11, SHE, CALHM2, ENPP3,
TRPM6, PPL, HACE1, KATNBL1, RHOD, GJB1, CAD, LYPLA1, PDE1A, OSBPL5, SIPA1L3, TSHZ3, CCDC107, SPAST, PRRG4, ZNF286A, ATG4D, TMEM114, SLC23A1, MED21, SPIRE2, OXLD1, PAIP2, ECHDC1, TBX2,
RASSF6, ZNF444, TNFSF13B, RBM43, MED12, SLC22A4, CRB3, TNFSF12, ZNF558, NT5C3B, GNB1L, UBD, RPL14, CHRNB1, RSPH1, PFDN2, SIRT4, PASK, GDPD1, ITPKB, PLEKHA5, JDP2, NME1-NME2, SNRNP200, DPH6,
ERI2, SOCS6, MID2, PDZK1IP1, TFE3, UGT2B17, KLHL7, SPTLC1, PTPRE, TRMT61A, BMP1, LRP1, DSP, GRAMD1C, MED1, GATA6, RPE, FBXO38, F11R, NDUFV3, PRDM1, SNHG10, IYD, ZNF526, KYAT1,
ANAPC1, UBTF, GTPBP3, KIF1C, FBRSL1, ACER2, HLCS, SRPK2, KLHL29, SEMA6D, ABCB9, CLASRP, TRUB2, BEX1, HCCS, SESN2, PDE4A, CSNK1E, CD36, EDN1, EML1, RAB33B, CHD6, PCDHGB6, WASH2P,
UGT2B28, BOLA2, PPARD, PIWIL4, GLT8D1, ZNF483, HECA, SS18, SLC25A51, SLC28A2, SPATA7, TMEM106B, ABCC6, CES3, IGSF8, TPBGL, STAT1, SPIB, R3HDM2, HLA-DRB5, LEP, CLCC1, BEX2, SUMO1, DNAJB4,
IPCEF1, ZNF768, STK10, VAV3, VWA1, PPP1R12C, CHST13, TMEM164, MYOT, HOXB5, ABCG1, EPN2, CACNA2D4, ZNF557, PLCB3, RPL37, BTC, USP49, IRF2BP1, ZNF383, CXXC4, DYSF, GP1BA, ATAD2B, NBEAL2,
IQCF6, FABP5, TMEM86B, KAZALD1, SLC23A2, GRB7, FZD6, PYGO2, KLK1, AK4P3, RDM1, GGTLC1, BMP2K, SNX29, IL21R, CCZ1, FLNA, FAM43A, TRIP10, AMY1A, DMWD, RNF122, SLC48A1, TSPYL6, CYP2U1,
SEMA3F, RCN3, UBL5, TRAPPC2L, ZNF775, MED11, ELP5, VEGFA, LIFR, ZMYND12, IP6K2, LRR1, LOXL4, POLR2M, INPP5K, CD34, WASH6P, ZNF718, GORAB, SLC2A9, BEND7, SUSD2, ZNF786, PAPSS1, AAAS,
LEPR, SERTAD3, XPNPEP2, HCN4, MYL9, PPP1R14A, DAAM2, STAT5B, MYOM1, PLLP, IGSF23, XKR6, ZFYVE16, SLC30A5, PRPH, GCOM1, INPP5F, GABARAPL2, KRTAP10-2, RELB, HLX, DHX34, GDPD2, PLA2G4A, CCS,
OXTR, ATP13A2, CAPG, WDR83, CA4, GAA, NR0B2, CCDC91, ZC3H18, HAPLN4, TCAF2C, KRTAP10-12, KRTAP10-1, ALKBH2, NAIF1, CLOCK, LAYN, AMY1B, ZNF716, SLC16A4, ERBB3, MTURN, CRCP, MMP28, TBC1D32,
BST1, ZNF784, INO80B, PHLDB2, RRM2B, DAPK2, UGT2B4, LEAP2, CTSE, NUAK1, ABAT, SPOPL, MEI1, KBTBD3, RHOJ, FAHD2B, PRAP1, OGFOD3, PKIB, SLC39A8, SLC22A17, HRH1, DYRK1B, GIN1, COMMD8,
ESAM, THAP1, TNFRSF4, CYTH2, VAV2, SPSB2, BEND5, KCNMB2, POLR2J2, TPTEP2-CSNK1E, SFI1, TBC1D20, DEAF1, IL16, RILPL1, SFT2D3, SREK1, STOX2, NDUFAF4, CAPN13, ATF6B, DEGS2, ZNF773, HCST, TMEM70,
FBXO3, GBP2, RPEL1, EGFLAM, PBX1, SP140L, MIEN1, CRTAP, TCAF2, P2RY1, CYTH3, ALG13, TSR3, IQSEC2, SERP2, GZMM, ZBTB4, SHMT1, NELL2, TREH, CDK5R1, HAUS2, PCK1, WDR74, GIMAP1,
ABCC5, MAP3K14, UGT1A5, RWDD2B, IL1R1, TMEM217B, TUSC1, ZNF117, CLN6, TRIM3, TGFB3, SLC25A12, PAQR7, NT5DC1, GGTLC2, EVA1B, AQP1, MYLK, MYO9A, LSM6, MMP23B, PTPRB, LRRC40, TMEM91, PPP3CA,
PPM1K, SYTL4, CTIF, KRABD5, TAP1, WFDC13, CRTC2, TANK, ACOT7, DENR, EPHX1, ZKSCAN4, FAM53B, MOSPD3, AQP3, GAL3ST4, DMXL1, ABCB1, CREB3, FEZ1, APOA1, ZDHHC11B, VPS41, RTEL1, TUBB2B,
SCT, PLA2G6, ACYP1, PHF3, TMEM204, ZNF618, SNTA1, DRD4, ZDHHC11, HBA2, FGD5, NME2, ZKSCAN3, HOXB2, ZNF280D, HBA1, ARMCX1, SLC24A3, GABARAPL1, CEP41, TNFSF15, GTF2H1, FBLN2, CCDC88B, GIPC2,
MAP2K7, HYI, HEXIM1, ACBD4, CREBL2, ZNF732, CAPS2, KCNMB1, WASH3P, SRSF11, SMAD7, ZNF490, CCBE1, RASSF2, PIEZO2, DACT3, LY6H, HPS1, RABL2B, TMEM176B, PPP1R13L, CXCL10, RUMY4, NAALADL1, ABHD17B,
ENPP1, LSM5, OSR1, DUSP26, UBE2R2, SSTR1, SLC1A7, UGT2B10, ARHGEF11
